Organism: Homo sapiens
Source: Harmonizome dataset DISEASES Curated Gene-Disease Association Evidence Scores 2025
Set type: disease
Association: gene-disease associations by integrating evidence from manual literature curation
Measurement: association by literature curation

Genes (8):
- ERG (ETS transcription factor ERG)
- ABCB7 (ATP binding cassette subfamily B member 7)
- EWSR1 (EWS RNA binding protein 1)
- FUS (FUS DNA/RNA binding protein)
- FEV (FEV transcription factor, ETS family member)
- ETV1 (ETS variant transcription factor 1)
- ETV4 (ETS variant transcription factor 4)
- FLI1 (Fli-1 proto-oncogene, ETS transcription factor)

Gene set: Sarcoma
A usually aggressive malignant mesenchymal cell tumor most commonly arising from muscle, fat, fibrous tissue, bone, cartilage, and blood vessels. Sarcomas occur in both children and adults. The prognosis depends largely on the degree of differentiation (grade) of the tumor. Representative subtypes are liposarcoma, leiomyosarcoma, osteosarcoma, and chondrosarcoma.. A malignant mesenchymal neoplasm arising exclusively from the soft tissues. Representative examples include soft tissue sarcoma, extraosseous Ewing sarcoma/peripheral primitive neuroectodermal tumor, and malignant hemangiopericytoma.|Neoplasms developing from some structure of the connective and subcutaneous tissue. The concept does not refer to neoplasms located in connective or soft tissue.|A cancer that affects connective tissue resulting in mesoderm proliferation.|A malignant mesenchymal neoplasm arising from muscle tissue, adipose tissue, blood vessels, fibrous tissue, or other supportive tissues excluding the bones.|Type of cancer of the bone, cartilage, fat, muscle, blood vessels, or other connective or supportive tissue. (Experimental Factor Ontology, EFO_0000691)
